# establishment of protein localization to membrane

Organism: Escherichia coli K-12
Source: Gene Ontology annotations
Aspect: biological process
Evidence codes: IEA electronic annotation

The directed movement of a protein to a specific location in a membrane.

Genes annotated directly (1):
- ftsY (signal recognition particle receptor): involved in, IEA

Complexes and other annotated entities (1):
- Holo-translocon SecYEG-SecDF-YajC-YidC complex: involved in, IEA

Further genes annotated to more specific terms (12):
- bamE (outer membrane protein assembly factor BamE)
- secG (Sec translocon subunit SecG)
- bamC (outer membrane protein assembly factor BamC)
- ffh (signal recognition particle protein component)
- secE (Sec translocon subunit SecE)
- bamB (outer membrane protein assembly factor BamB)
- secA (protein translocation ATPase)
- bamA (outer membrane protein assembly factor BamA)
- yidD (membrane protein insertion efficiency factor)
- yidC (membrane protein insertase YidC)
- bamD (outer membrane protein assembly factor BamD)
- secY (Sec translocon subunit SecY)

Identifier: GO:0090150
Synonyms: establishment of protein localisation in membrane; establishment of protein localization in membrane
Parent terms: is a establishment of protein localization; is a localization within membrane
Child terms with annotated genes: protein targeting to membrane (6); protein insertion into membrane (7)
